# abnormal mitotic spindle pole body insertion into nuclear envelope, with spindle pole body in cytoplasm

Organism: Schizosaccharomyces pombe
Source: PomBase single-locus phenotype annotations

A cellular process phenotype observed in the vegetative growth phase of the life cycle in which the insertion of a spindle pole body (SPB) into the nuclear envelope is abnormal, and the SPB enters the cytoplasm. An open fenestra remains present in the nuclear envelope.

Genes whose perturbation gives this phenotype (3):
- sad1 (protein Sad1): sad1.2 (amino_acid_mutation, Not assayed or wild type, microscopy) PMID:27889481
- kms2 (protein Kms2): kms2+ (wild_type, Knockdown, microscopy) PMID:24963130
- pcp1 (gamma tubulin complex linker, pericentrin/kendrin Pcp1): pcp1-18 (amino_acid_mutation, Not assayed or wild type, cell growth assay) PMID:19942852

Identifier: FYPO:0003569
Synonyms: abnormal establishment of mitotic spindle pole body localization to nuclear envelope, with spindle pole body in cytoplasm; abnormal mitotic SPB insertion into nuclear envelope, with spindle pole body in cytoplasm; abnormal mitotic spindle pole body insertion into nuclear envelope, with spindle pole body in cytoplasm, during vegetative growth
Parent terms: is a abnormal mitotic spindle pole body insertion into nuclear envelope
